regulation of T cell migration
Homo sapiens, Harmonizome dataset GO Biological Process Annotations 2023

Any process that modulates the frequency, rate or extent of T cell migration. (Gene Ontology, GO_2000404)

Link: http://amigo.geneontology.org/amigo/term/GO_2000404
Set type: biological process
Association: gene-biological process associations from curated gene annotations
Measurement: association by literature curation

Genes (24):
- SPN (sialophorin)
- GPR15LG (G protein-coupled receptor 15 ligand)
- APP (amyloid beta precursor protein)
- CCR6 (C-C motif chemokine receptor 6)
- APOD (apolipoprotein D)
- RHOA (ras homolog family member A)
- ABL1 (ABL proto-oncogene 1, non-receptor tyrosine kinase)
- DOCK8 (dedicator of cytokinesis 8)
- CCL5 (C-C motif chemokine ligand 5)
- ABL2 (ABL proto-oncogene 2, non-receptor tyrosine kinase)
- LRCH1 (leucine rich repeats and calponin homology domain containing 1)
- CXCL10 (C-X-C motif chemokine ligand 10)
- CXCL12 (C-X-C motif chemokine ligand 12)
- CCL20 (C-C motif chemokine ligand 20)
- AIF1 (allograft inflammatory factor 1)
- PYCARD (PYD and CARD domain containing)
- CD200R1 (CD200 receptor 1)
- AIRE (autoimmune regulator)
- TMEM102 (transmembrane protein 102)
- CCL21 (C-C motif chemokine ligand 21)
- SPNS2 (SPNS lysolipid transporter 2, sphingosine-1-phosphate)
- TNFRSF14 (TNF receptor superfamily member 14)
- CD200 (CD200 molecule)
- RIPOR2 (RHO family interacting cell polarization regulator 2)
